Organism: Arabidopsis thaliana
Source: AGRIS AtRegNet

Unconfirmed direct targets, PMID 23825216 (1):
HAK5

Transcription factor: IAA2 (AT3G23030)
